# Dermatomyositis

Organism: Homo sapiens
Source: Enrichr library Rare Diseases GeneRIF ARCHS4 Predictions
Set type: genes associated with a disease
Resource: https://www.ncbi.nlm.nih.gov/gene/about-generif

Genes (200):
LAP3, NFKB2, GRAMD1A, FCER1G, CASP5, HLA-A, PARP14, STXBP2, EMILIN2, GPR84, CYBA, THEMIS2, EFHD2, ELF4, TNFAIP2, IRF9, TOM1, SBNO2, SIGLEC9, LILRB4, TAP1, ITGAX, OSCAR, SECTM1, RPS6KA1,
BCL3, GRN, LITAF, NFKBIE, ELL, ARRB2, TRIM25, CTSS, C5AR1, GBP2, PLEKHO1, LILRB2, HLA-E, AMPD3, SLC2A6, SQOR, C1QC, GPR132, ARHGAP31, HCLS1, NLRC5, MAN2B1, PIK3AP1, PML, IL15RA,
RELB, MMP19, STK40, IFNGR2, PLAUR, MVP, ACSL1, MSC, ADGRE2, TCIRG1, CTSZ, ADPRH, NINJ1, ADA2, TGFB1, PLEKHO2, LCP1, SLC43A2, TNF, UNC93B1, TNFAIP8, IRF7, LILRB3, ZNFX1, PFKFB3,
CCRL2, TMEM127, CD68, FMNL1, ADAM8, DHX58, HCK, SH3BP1, APOBR, IL1RN, SOD2, CD274, TYROBP, TYMP, APOL3, IL4R, LCP2, RAPGEF1, IRF5, AOAH, HELZ2, CD4, IL10RA, NCF2, CD40,
IFIH1, MYO1G, PARP12, CD53, TLR2, PRKCD, ISG20, EHD1, OGFR, ARHGAP30, SIGLEC1, IRF1, NOD2, ICAM1, SPI1, RSAD2, PIK3R5, IFIT3, HLA-DRB1, DRAM1, C3AR1, MX1, OAS1, CD86, LILRB1,
TRAF1, RIN3, IER3, GPSM3, VASP, MOB3C, SOCS3, AP5B1, TNFRSF1B, GBP1, OAS2, ARAP1, WAS, OASL, SPHK1, CD14, NCF1, IRAK2, CYTH4, CMPK2, RNF19B, TLR8, LAPTM5, CEBPB, TNIP1,
SRC, PIM3, STAT6, TNFRSF14, ANXA11, PSAP, PTPN6, SLAMF7, STX11, DTX3L, SOCS1, LSP1, SLAMF1, LYN, PPP1R18, GNAI2, GMIP, LGALS9, MGAT1, PILRA, NPL, RHOG, CCR1, IFI35, PTPN1,
ZC3H12A, NFKB1, PLEK, ADORA2A, EPSTI1, SLC15A3, VAV1, RASSF5, PARP10, MYO9B, CCR5, EHBP1L1, MX2, HLA-B, NCF1C, CTSH, LACTB, MAPKAPK2, FCGRT, IFI30, STAT5A, SIRPA, MAP2K3, TICAM1, CYTH1
